Rabson-Mendenhall syndrome
Homo sapiens, GenCC gene-disease validity submissions

Identifier: MONDO:0009874

Genes (1):
- INSR (insulin receptor): strong (autosomal recessive, Genomics England PanelApp); strong (autosomal recessive, Labcorp Genetics (formerly Invitae)) PMID:12023989 PMID:26160152; supportive (autosomal recessive, Orphanet) PMID:17201797 PMID:21869538; strong (autosomal recessive, PanelApp Australia) PMID:34965699
